Rubrobacter xylanophilus DSM 9941: curated Gene Ontology annotations
Source: UniProt-GOA
Evidence codes: EXP inferred from experiment; IDA direct assay; ISS sequence or structural similarity

cytoplasm (cellular component, GO:0005737)
- dao (D-amino-acid oxidase): located in, ISS

peptidoglycan-based cell wall (cellular component, GO:0009274)
- dao: located in, ISS

D-amino acid catabolic process (biological process, GO:0019478)
- dao: involved in, ISS

D-amino-acid oxidase activity (molecular function, GO:0003884)
- dao: enables, EXP PMID:25217016; enables, ISS

FAD binding (molecular function, GO:0071949)
- dao: enables, ISS

nucleotidyltransferase activity (molecular function, GO:0016779)
- Rxyl_1212 (Bifunctional IPC transferase and DIPP synthase): enables, IDA PMID:17526717

phosphotransferase activity, for other substituted phosphate groups (molecular function, GO:0016780)
- Rxyl_1212: enables, IDA PMID:17526717

trehalose synthase activity (molecular function, GO:0102986)
- treT (Trehalose synthase): enables, EXP PMID:18835983
